Organism: Homo sapiens
Source: Rat Genome Database disease ontology annotations
Evidence codes: EXP inferred from experiment; IAGP association of genotype and phenotype; ISO sequence orthology

Genes annotated directly (13):
- ADSS1 (adenylosuccinate synthase 1): IAGP from ClinVar PMID:25741868
- AFG2B (AAA ATPase AFG2B): IAGP from ClinVar PMID:25741868
- ATP13A2 (ATPase cation transporting 13A2): IAGP from ClinVar PMID:25741868
- CHD7 (chromodomain helicase DNA binding protein 7): IAGP from ClinVar PMID:16763960; IAGP from ClinVar PMID:25741868
- GRIN2A (glutamate ionotropic receptor NMDA type subunit 2A): IAGP from ClinVar PMID:25741868
- ITPR1 (inositol 1,4,5-trisphosphate receptor type 1): IAGP from ClinVar PMID:12824425
- MMACHC (metabolism of cobalamin associated C): IAGP from ClinVar PMID:19370762
- MMP9 (matrix metallopeptidase 9): ISO PMID:23817985
- NONO (non-POU domain containing octamer binding): IAGP from ClinVar PMID:25741868
- PHIP (PHIP subunit of CUL4-Ring ligase complex): IAGP from ClinVar PMID:25741868
- POMC (proopiomelanocortin): EXP from CTD PMID:4327920
- SPTBN4 (spectrin beta, non-erythrocytic 4): IAGP from ClinVar PMID:28540413
- WDR45 (WD repeat domain 45): IAGP from ClinVar PMID:23176820

Further genes annotated to more specific terms (4):
- EYA1 (EYA transcriptional coactivator and phosphatase 1)
- HOXB1 (homeobox B1)
- PPIA (peptidylprolyl isomerase A)
- TUBB6 (tubulin beta 6 class V)

Disease: facial paralysis
Severe or complete loss of facial muscle motor function. This condition may result from central or peripheral lesions. Damage to CNS motor pathways from the cerebral cortex to the facial nuclei in the pons leads to facial weakness that generally spares the forehead muscles. FACIAL NERVE DISEASES generally results in generalized hemifacial weakness. NEUROMUSCULAR JUNCTION DISEASES and MUSCULAR DISEASES may also cause facial paralysis or paresis.
Identifier: DOID:13934
Synonyms: central facial paralyses; Central Facial Paralysis; facial palsies; Facial Palsy; Facial Paralyses, Peripheral; Facial Paresis
Parent terms: is a facial nerve disease; is a Paralysis
Child terms with annotated genes: congenital facial palsy with ptosis and velopharyngeal dysfunction (1); Bell's palsy (1); Hereditary Congenital Facial Paresis (1); Cayler Cardiofacial Syndrome (1)
